kinetochore organization
Schizosaccharomyces pombe, Gene Ontology annotations

A process that is carried out at the cellular level which results in the assembly, arrangement of constituent parts, or disassembly of the kinetochore, a multisubunit complex that is located at the centromeric region of DNA and provides an attachment point for the spindle microtubules.

Identifier: GO:0051383
Synonyms: kinetochore organisation
Parent terms: is a chromosome organization
Child terms with annotated genes: kinetochore assembly (39); kinetochore disassembly (1)
Aspect: biological process
Evidence codes: EXP inferred from experiment; IBA biological aspect of ancestor

Genes annotated directly (2):
- nuf2 (protein Nuf2): involved in, IBA
- nup132 (nucleoporin, WD repeat Nup132): involved in, EXP (happens during meiotic prophase I) PMID:26483559

Further genes annotated to more specific terms (40):
mhf2, sim4, ies2, hht2, mis18, fta6, mis17, mis15, hht1, fta3, wip1, cnp20, cnp1, raf1, fta2, scm3, fta7, ies6, ani1, taz1, fta1, mis12, mis6, cnp3, raf2,
mis20, cnl2, fta4, iec1, sim3, ino80, cdc20, ams2, mis16, mis19, iec3, hht3, arp8, hrp1, mal2
